primary ovarian insufficiency 10
Drosophila melanogaster, Alliance of Genome Resources disease annotations

A primary ovarian insufficiency that is characterized by primary amenorrhea, hypergonadotropic ovarian insufficiency, and genomic instability in somatic cells and that has material basis in homozygous mutation in the MCM8 gene on chromosome 20p.

Identifier: DOID:0080867
Synonyms: MCM8-RELATED CONDITION; POF10; premature ovarian failure 10
Parent terms: is a autosomal recessive disease; is a primary ovarian insufficiency
Evidence codes: IEA electronic annotation

Associated genes (1):
- rec (recombination-defective): implicated via orthology, IEA based on MCM8 (Hsa)
